# Elevated jugular venous pressure

Organism: Homo sapiens
Source: Human Phenotype Ontology gene annotations

Increased jugular venous pressure.

Genes with this phenotype in their diseases (4):
- BMP6 (bone morphogenetic protein 6): Symptomatic form of HFE-related hemochromatosis (ORPHA:465508, occasional)
- BMPR2 (bone morphogenetic protein receptor type 2): pulmonary venoocclusive disease 1 (OMIM:265450)
- HFE (homeostatic iron regulator): Symptomatic form of HFE-related hemochromatosis (ORPHA:465508, occasional)
- MYH7 (myosin heavy chain 7): myopathy, myosin storage, autosomal recessive (OMIM:255160, 2/3)

Identifier: HP:0030848
Parent terms: is a Abnormal jugular venous pressure
